Organism: Danio rerio
Source: Alliance of Genome Resources curated wild-type expression
Aspect: zebrafish anatomy

Genes expressed here (11):
- pitx1 (paired-like homeodomain 1): (Larval:Days 21-29, RNA in situ) PMID:26892237
- msx1b (muscle segment homeobox 1b): (Larval:Days 21-29, RNA in situ) PMID:7768177
- msx2b (muscle segment homeobox 2b): (Larval:Days 21-29, RNA in situ) PMID:7768177
- tbx4 (T-box transcription factor 4): (Juvenile:Days 30-44, RNA in situ) PMID:10495283; (Larval:Days 21-29, RNA in situ) PMID:26892237
- fgf10a (fibroblast growth factor 10a): (Larval:Days 21-29, RNA in situ) PMID:26892237
- apoeb (apolipoprotein Eb): (Larval:Days 21-29, RNA in situ) PMID:10090147
- meis1b (Meis homeobox 1 b): (Larval:Days 14-20, RNA in situ) PMID:29719716
- esr2a (estrogen receptor 2a): (Larval:Days 21-29, RNA in situ) PMID:16929533
- hoxa11a (homeobox A11a): (Larval:Days 14-20, RNA in situ) PMID:29719716
- edar (ectodysplasin A receptor): (Larval:Days 21-29, RNA in situ) PMID:18833299
- msx3 (muscle segment homeobox 3): (Larval:Days 21-29, RNA in situ) PMID:7768177

Further genes annotated to more specific terms (2):
- rbp4 (retinol binding protein 4, plasma)
- sp8b (sp8 transcription factor b)

Structure: pelvic fin bud
Fin bud that develops into the pelvic fin.
Identifier: ZFA:0001384
Synonyms: pelvic fin buds
Parent terms: is a anatomical entity; is a fin bud
Child terms with annotated genes: apical ectodermal ridge pelvic fin bud (3); mesoderm pelvic fin bud (1)
